Gene set: tlr4
Organism: Homo sapiens
Source: Harmonizome dataset GeneRIF Biological Term Annotations
Set type: biological term
Association: gene-biological term associations from literature-supported statements describing functions of genes
Measurement: association by literature curation
toll-like receptor 4. The protein encoded by this gene is a member of the Toll-like receptor (TLR) family which plays a fundamental role in pathogen recognition and activation of innate immunity. TLRs are highly conserved from Drosophila to humans and share structural and functional similarities. They recognize pathogen-associated molecular patterns that are expressed on infectious agents, and mediate the production of cytokines necessary for the development of effective immunity. The various TLRs exhibit different patterns of expression. This receptor has been implicated in signal transduction events induced by lipopolysaccharide (LPS) found in most gram-negative bacteria. Mutations in this gene have been associated with differences in LPS responsiveness. Multiple transcript variants encoding different isoforms have been found for this gene. [provided by RefSeq, Jan 2012] (NCBI Entrez Gene Database, 7099)

Genes (244):
ABCA1, ABCC11, ACE, ACKR3, ADAM15, ADIPOQ, AGER, AGT, AHSG, AKT1, ALB, APOA1, APOE, APOH, BCL10, BCL2, BGLAP, BMPR2, BST2, BTK, C3, C5AR1, CAMK4, CASP8, CAV1,
CC2D1A, CCL2, CCL21, CCL5, CCR2, CCR5, CCR8, CD14, CD180, CD19, CD1B, CD200, CD209, CD274, CD36, CD47, CD74, CEBPD, CELA3B, CFTR, CHI3L1, CHUK, CLEC7A, CNPY4, CREB1,
CRH, CTAG1B, CTNNB1, CX3CL1, CX3CR1, CXCL10, CXCL12, CXCL2, CXCL8, CXCR4, CXCR6, DEFA5, DEFB1, DEFB4A, DUOX2, EGF, EGFR, ELANE, ELAVL1, F2R, F2RL1, F3, FAS, FASLG, FCAMR,
FCER2, FCGR2A, FCN1, FGF10, FN1, FOXP3, FSTL1, GMFG, GNAI1, GPATCH1, HAVCR2, HDAC2, HIF1A, HLA-DRA, HMGB1, HMOX1, HRH1, HSD11B1, HSP90AA1, HSP90AA2P, HSP90B1, HSPA14, HSPA1A, HSPA1B, HSPA5,
HSPB8, HSPD1, ICAM1, ICAM3, IFIH1, IFIT1, IFNB1, IFNG, IFNGR1, IL10, IL10RA, IL12A, IL12B, IL17A, IL18, IL1A, IL1B, IL1R2, IL1RN, IL23R, IL4, IL4R, IL6, IRAK1, IRAK4,
IRF1, IRF3, IRF5, IRGM, ITGAM, ITGB2, KCNJ3, LBP, LRP1, LTF, LY96, MAL, MAP3K21, MAP3K7, MAPK1, MAPK14, MAPK3, MBL2, MIF, MIR146A, MIR146B, MIR200B, MIR200C, MIR203A, MIRLET7A1,
MIRLET7B, MMP1, MMP9, MS4A2, MYD88, NEU1, NEWENTRY, NFKB1, NGFR, NOD1, NOD2, NOS2, NOTCH1, NOX4, NR1D1, NR1H3, NR3C1, OLR1, PDCD1, PIGR, PLA1A, PLAU, PLAUR, PPARA, PPARG,
PRAME, PRKAA1, PRKCE, PRKCZ, PSMG1, PTGES, PTGS2, PTPRC, RAB11A, RAC1, RARRES2, RELA, RETN, RIGI, RPS6KB1, S100A4, S100A7A, S100A8, S100A9, SAA1, SDCBP, SELP, SFTPD, SIGIRR, SIRT1,
SLC9A1, SMPD1, SOCS1, SOCS2, SOCS3, SPI1, SPP1, STAT1, SYK, TFF3, TGFB1, THY1, TICAM1, TICAM2, TIPE2, TIRAP, TLR1, TLR10, TLR2, TLR3, TLR4, TLR5, TLR6, TLR7, TLR8,
TLR9, TMED7, TNC, TNF, TNFRSF1A, TNFRSF6B, TNFSF13, TNFSF13B, TOLLIP, TRAF6, TRAFD1, TRIL, TRIM21, VDR, VEGFA, VWF, WNT5A, YWHAQ, ZNF160
